SKOR1 (SKI family transcriptional corepressor 1)
Homo sapiens, ChEA3, ARCHS4 co-expression library

Content: the 300 genes whose expression follows the factor's most closely across public RNA-seq samples

Co-expressed genes (300):
MAGEA7P, TUBBP8, AQP7P3, RABAC1, CRIP1, SERPINA13P, CLUHP4, HMGA1P7, OR51A6P, ACCSL, TUBB7P, NLRP13, KPNA7, ACTL8, NLRP4, TUBBP5, EBLN1, GDF9, NLRP9, OOEP, WEE2, TUBB8P7, TUBB8B, TRIM77, ZP4,
CFAP58, KCNH6, OR2T1, OOSP2, ZNF840P, TUBB8P10, LHX3, ZAR1L, PCP2, BCL2L10, GNG13, DPPA3, PVALB, TUBB8P4, FAM90A12, TUBB8P9, EIF4A3P1, OR8G5, CA8, IGHEP1, ZNF169, BOD1, TRPC3, NCAPD2P1, DPPA5,
BTG4, POM121L8P, FAM220A, PCP4, HNRNPA1P8, CALB1, PCP4L1, ALDOC, TUBB8, ZP2, DNMT1, IZUMO1R, DPPA3P2, PADI6, KHDC3L, TRIM77BP, ITPR1, AKNAD1, FIGLA, MKRN6P, NLRP11, POU4F3, TPRXL, SSU72L3, GEMIN5,
REC114, H1-8, DRGX, BPIFC, IGKV1OR2-3, PTPRR, GRID2, PABPN1L, TCL1A, ABCC6P1, PRR23D1, TUBB8P6, IGHV3-57, PRKCG, GPR39, OOSP1, POM121L1P, SPDYC, CHRD, HSF2BP, STK31, FAM90A13, TECTA, ZC2HC1B, ADAD1,
MOS, ALG1L15P, SLC6A5, WFDC5, SH2D4A, TENT4A, TGFBR3L, KCNK9, ZP3, KCTD8, KRT18P29, NAA30, NLRP5, KRTAP5-2, SBK1, PRR23D2, PKD1L3, AQP7P4, FAM13A, CCER2, BMP15, FCHO1, TUBB8P8, ZAR1, PDE8B,
CELP, KCNIP4, RGS8, SUPT20HL2, PROSER1, OR1N1, GRM1, GTF2A1L, PTTG1, H1-1, FAM228A, IL17B, RPL23AP68, UBE2S, CCND2P1, MSRA, OR4F21, APOL5, NSG2, PRDX3P2, SVOPL, GNAO1, AKAP1, PAIP1, SEPTIN3,
TUBB8P11, FUCA1P1, ARMC2, SNX18P23, AURKA, OTX2, ARHGEF33, BTBD8, UHRF1, ELMOD1, WHRN, MICAL2, CELF3, OR51A8P, UNC13C, SAXO1, RIIAD1, DRD5, ZSWIM3, AURKC, GNA14, NSG1, SOHLH2, SCRT2, DPYSL3,
OR4F2P, HPF1, EBF3, USP2, ZNF215, RADIL, NAA11, TLE6, SIDT1, EPN3, OR4C6, DLGAP5, CCDC120, PRR20A, PRR20B, PRR20D, PRR20E, DCDC2, MRTFA, APC2, SLC38A8, ROBO3, IGLON5, DPYSL5, SPINK6,
TUBB2B, UNKL, FAM171A2, DNER, PLPPR4, PLPPR3, ZBTB22, PRR20C, SHISA6, PCNA, KIF21B, KCNAB1, PPP1R17, OR2M3, NANOS1, IPO8, CCDC42, ELAVL3, MTMR3, OR10G7, OR4F8P, DCLK2, MAPT, CCNB3, CACNA1G,
OR10G4, NKAIN1, AUTS2, KIF3C, CCDC27, BMP6, PNLDC1, ARHGAP33, NPM2, IL20RA, CYP26C1, FAM90A24, ASS1P11, HTR5A, EMX1, TUBB3, RNF34, INA, BCAP31P2, FOXR1, SLC1A6, ELK2BP, GABRG2, CHRNA3, BRSK2,
CRMP1, SNCG, KLHL1, STAG3, CPNE9, OR1E2, DLK2, HENMT1, WDR82, IWS1, GDI1, OR4A8, MAP6, NCAM1, ATL2, CNTN2, MDGA1, ZNF618, GPRIN1, CNBD1, SYT2, INPP5A, FNDC5, INSM1, MAPKAPK2,
NRXN2, ADRA2B, KDM1B, OR4D11, PSD2, CDK7, RTN4RL1, TIAM1, ACVR1B, PARL, LHX1, B4GALNT4, OR8G3, LBX1, SLC6A21P, RNF38, PHF21B, CAMSAP1, NYAP1, STMN3, ZNF155, CNTFR, CELSR3, NEFM, TRIM67
